Organism: Homo sapiens
Source: Enrichr library PFOCR Pathways 2023
Set type: genes read from a pathway figure of a published paper
Resource: https://pfocr.wikipathways.org/

Genes (12):
- IRAK1 (interleukin 1 receptor associated kinase 1)
- TAB1 (TGF-beta activated kinase 1 (MAP3K7) binding protein 1)
- LGALS3BP (galectin 3 binding protein)
- MYD88 (MYD88 innate immune signal transduction adaptor)
- IRAK4 (interleukin 1 receptor associated kinase 4)
- TRADD (TNFRSF1A associated via death domain)
- TRAF2 (TNF receptor associated factor 2)
- TAB3 (TGF-beta activated kinase 1 (MAP3K7) binding protein 3)
- TRAF6 (TNF receptor associated factor 6)
- TLR4 (toll like receptor 4)
- TRAF5 (TNF receptor associated factor 5)
- TAB2 (TGF-beta activated kinase 1 (MAP3K7) binding protein 2)

Set: PMC6677151 F6
Study: PMC6677151
